# peroxisomal morphology: abnormal

Organism: Candida albicans SC5314
Source: Candida Genome Database phenotype annotations

The size, shape, or appearance of the peroxisomes.

Genes whose perturbation gives this phenotype (1):
- FOX2 (bifunctional hydroxyacyl-CoA dehydrogenase/enoyl-CoA hydratase): null, homozygous diploid, classical genetics, peroxisomes are enlarged and abnormally shaped during growth on oleate, enlarged on ethanol PMID:18832312
